neurodevelopmental disorder with achalasia, polyneuropathy, and alacrima
Drosophila melanogaster, Alliance of Genome Resources disease annotations

A syndrome characterized by mild developmental delay/impaired intellectual development, variable achalasia, and peripheral motor polyneuropathy without endocrine abnormalities  that has material basis in homozygous mutation in the NDC1 gene (610115) on chromosome 1p32.

Identifier: DOID:0070807
Synonyms: NEDAPA
Parent terms: is a autosomal recessive disease; is a polyneuropathy; is a syndrome; is a Alacrima; is a Neurodevelopmental Disorders; is a achalasia
Evidence codes: IEA electronic annotation

Associated genes (1):
- Ndc1 (Nuclear division cycle 1): implicated via orthology, IEA based on NDC1 (Hsa)
